Set: WP_UDP_DERIVED_SUGARS_SYNTHESIS_IN_FIBROBLASTS
Species: Homo sapiens
Database: MSigDB 2026.2.Hs, WikiPathways
Description: UDP derived sugars synthesis in fibroblasts
Exact source: WP5394

Members (11):
GALE, GCK, GFPT1, GPI, HK1, HK2, HK3, PGM1, PGM3, UGDH, UXS1
